Organism: Bos taurus
Source: Gene Ontology annotations
Aspect: cellular component
Evidence codes: IEA electronic annotation

Genes annotated directly (2):
- GRIN1: part of, IEA
- GRIN3B: part of, IEA

Further genes annotated to more specific terms (29):
GRIN2A, VWC2L, SHISA8, GRIN2C, GRIA2, GRIA3, CACNG5, EPS8, GRIK5, CACNG4, VWC2, DLG4, GRIA1, NRN1, SHISA9, GRID2, CPT1C, SACM1L, HTR3B, GRIN2B, ABHD6, SHISA6, CACNG8, GRIK4, GRIN2D,
CACNG7, CACNG3, HTR3A, OLFM3

GO term: neurotransmitter receptor complex
Any protein complex that is capable of functioning as a neurotransmitter receptor.
Identifier: GO:0098878
Parent terms: is a plasma membrane signaling receptor complex
Child terms with annotated genes: ionotropic glutamate receptor complex (29); serotonin-activated cation-selective channel complex (2)
